Regulator: ATF2 (activating transcription factor 2)
Species: Homo sapiens
Database: RegNetwork

Targets (1355):
ELMO3, LENG9, YTHDC2, MIR4692, MAPK12, TEX14, TMEM39A, EOGT, RAB37, UBA6, SLC16A12, HABP4, SUGT1P3, DYNC2LI1, PPM1K, PPM1D, PLSCR3, C10orf67, SRP54, MIR548G, PARD6A, EFCAB5, CYSTM1, FAM131A, TMEM198,
MSI2, SYN1, GDNF, CHI3L1, PRRT3-AS1, RPP14, ABHD16A, TAFA4, TFCP2, CTNNB1, AP5S1, MYL6, ONECUT3, FAM117B, CSNK2B, SLC39A5, MIR1179, CNOT12, TAF2, ABLIM2, CXCL16, NUBPL, MYBPHL, PI4K2B, LIN7C,
KLF13, C4orf33, PHF21B, HS3ST2, MLF1, CREB5, UBN1, CAMKV, MIR299, NCDN, CCDC116, BAZ2B, TYMP, PRDM8, MIR4741, SARAF, YWHAH, ACBD4, SEC62, ASB16-AS1, GRAMD1A, SNRPG, PELO, STAU2-AS1, IZUMO1,
CHRNA3, ARF1, FOXL2, IRGQ, FLOT1, SHC3, AQP1, CBX3P2, SLC25A33, ID1, TBCC, COX4I1, ANKRD11, IGFLR1, NSD3, ARID1B, FOXJ3, SNORA6, CDC14B, CYCS, TH, ETV2, KDELR1, GLOD4, ID3,
TXNDC16, ZGRF1, SHANK1, NPPC, DCUN1D3, CLBA1, PET117, ZBTB7A, ALG14, EXOC3-AS1, PCBP1-AS1, PPARD, ST13, METRNL, RING1, SETX, MOCS1, DOCK9, TBX20, CORO6, USP8, PER1, XPO7, CSNK1G2, JAG2,
LPP-AS2, BAZ1B, HARS1, GJD2, IFNB1, CABLES1, ARIH1, RASL11A, TLNRD1, NAPA-AS1, LOC644656, CCDC8, ZNF576, TCF25, PPP2R2A, TP53BP1, EML6, DDX28, RET, DNTTIP1, MIR3175, SKIL, TNS2, IDI1, PYY,
TM2D2, RAB2A, FLJ12825, TSPAN31, TGIF2-RAB5IF, DACT1, LRRC8A, MEG3, TM9SF3, COL15A1, MTURN, RETN, NAV2, MMP2, SURF2, RHOG, CLDN7, STX10, NAP1L3, LYN, ZCCHC17, TSPYL1, NRXN1, TUBA4B, LINC00963,
ARRB2, RGL2, SNORD37, HAUS5, GRIK3, WSB1, CYP11B2, PSMB8-AS1, SMAD3, SNCAIP, ALDH6A1, ARF4, JARID2, MIR7-3HG, YIF1B, HOXB9, SGIP1, TUBGCP2, CXCR5, NCSTN, PRKRA, TEAD1, CLCN3, EBF3, ZNF184,
MIER3, IRX4, CCN4, MIR140, P4HA2, OXNAD1, MIR9-1, POLB, IFT57, SMAD1, MON2, PREPL, NDUFA2, CEP126, CNNM4, DCAF6, TRPC1, RORA, RPS29, NR4A3, HHIP, UBALD1, KATNIP, KRTCAP2, LOC100130744,
FAM76B, TTC9C, PJA2, IRAG1-AS1, FGF13-AS1, SIK1, FAAP20, GARIN5A, NDUFA13, HNRNPA3, LONRF1, SIRT2, ZCWPW1, NICOL1, AGPAT1, SNORD47, PHF5A, ELAVL4, SCG3, FASLG, CREB3L2, XPO1, ANAPC10, SIK3, RFX1,
PPM1N, HCST, TBC1D10A, MIR329-1, ATP5MC1, IFT140, SETD5, ARMCX1, PEX5, MYNN, GGNBP2, IBA57, MAP3K1, HIRIP3, IGSF8, BPIFA3, CDIP1, LRRTM3, MEX3B, COQ5, GINM1, ADK, AIMP2, ZNF438, TMEM183BP,
LHX1, ENTPD4, SCN1B, SMAD4, SECISBP2, CEP55, RPS6KA5, OSGEPL1, UTF1, PNMA3, SAFB2, MIR592, FAM76A, APTX, RAP1B, ZFAND2B, PAQR4, MAN1B1, MIR379, ADRA2C, CDX4, INS, MIR3180-2, PDP1, TSC22D2,
LETM2, CLDN6, C6orf47, KICS2, SERPINE2, MIR718, DDX51, WDR77, DMRTA2, PACRGL, SREBF1, PPIL6, RCC2, ELAVL1, GTF2F2, G3BP2, ABRACL, MAF1, PSMB5, RAB25, CSNK1A1, IRF2BPL, LUZP1, LTBP1, HP1BP3,
ING4, MIR4326, XRN2, ALDH18A1, POLR1HASP, CEP15, GBX2, PTPN14, HMGA1, NYX, FER1L4, FKRP, LDHA, FAU, FOXN1, CDH18, KBTBD6, NUMB, MIR378D2, PRRT2, FMR1, MAP1LC3A, LEKR1, SLC8A3, GNG4,
B3GALT2, PITPNM1, HACL2, GTPBP1, NUP133, MIR5188, YIF1A, PRR14, NFATC1, WFDC3, HOMER1, EMSY, DAAM2, STUB1, CLASP2, LRRC73, CELF6, LINC01994, SLC5A7, ZFYVE9, JUNB, BSN-DT, GTF2F1, PDLIM3, MOAP1,
EPDR1, NR6A1, STX5, RELA, JAG1, TOB1, TNFAIP1, ITPKB, TGIF2, PCK1, ADRA1B, PAK3, LINC01132, MIR4646, LINC01220, EHD1, ZHX2, BTBD18, KIF17, PKD1, MIR4666A, DLGAP1, GABBR1, MIR219A1, SELE,
CCNA2, POLE4, OMA1, ZNF335, ULK2, TDG, PLCG1, TMEM175, OTP, USP3-AS1, UCK2, GART, GPRC5A, KCNJ3, SRSF1, ST8SIA5, DCTN1, EHD4, THADA, MZF1-AS1, RPL13, PTOV1-AS1, CRABP2, SCYL2, GK,
TXNL1, MAP2K1, SNORD78, MED31, EMC6, PCDH9, FAM171A1, MIR4733, YTHDF1, CAMK2N1, INSYN1, PELI2, DLG1, MAP3K14-AS1, CIAO2B, PAX6-AS1, STAT3, SEC24C, GABARAPL1, ITGA1, TMEM270, MAF, PLXNA4, DUSP2, PPP1R3F,
NDUFB3, SPACA5B, MKLN1, PRKAG2, PLK2, CHPF, TGFB2, SKP1, MAPK9, TSTD2, NFKBIB, MAPK8, PGS1, ZDHHC1, KCNN2, MIR5693, MIR329-2, MIR137, KCNA5, DPF3, STAU2, DDX39B, YWHAZ, OR1L8, NAP1L2,
YJU2B, KCNQ1DN, SLC12A6, LY6G6D, B4GALNT4, CALCA, LGR5, SUV39H2, CEP57, EPG5, EPHA2, PHPT1, CEBPB, PCK2, KIAA1217, NFKB1, ATF6B, HLA-F, KLF9, NRIP3, FOXP2, NUDT3, TRIP12, JUND, IGF2BP2,
HS6ST3, ACAP3, NF1, ATF1, TMEM183A, CAMK2D, QPCT, PCYT1A, TMEM131L, SNORD80, COPA, SART3, KCNK6, HSP90AB1, CDKL5, WDHD1, ZNHIT2, PGAP2, SCX, PPP6C, U2AF1L4, HCN2, NRXN2, B4GALT2, NDUFA10,
PLCB3, CIRBP-AS1, FLT1, TRAPPC10, ZBTB33, CHURC1-FNTB, PRDX4, TMEM256, LOC100128164, RB1, DUSP23, SLC2A12, NEGR1, NOL4, NR2F1-AS1, PAQR3, GOLGB1, ZBTB11, TRAP1, AR, AMIGO3, GPM6B, MAP9, NUP98, ENSA,
SCRT1, S1PR2, RNF182, FAM50A, GPR153, TRPC6, IGFBP4, KAT5, CCDC148, AK4, PFAS, TTLL5, RAB11FIP3, ATF3, SIK2, PRKCE, FAM187B, HGSNAT, MIR3193, DNAJC7, KIF26A, EARS2, FRS3, COX8A, KCNN3,
HNRNPU, TPTE2P5, PLAU, ATF7, CEBPA, IER3, AFG3L1P, GATA3, ZSCAN20, LMBRD1, ARID2, CERK, KIAA0232, MAPK14, CGA, NR2F1, TRIM66, RAI1, MCM10, PCDH10, MDGA2, MIR3180-3, BAIAP2-DT, APEX1, KDM5B,
ZMIZ1, ARHGEF10L, ENOPH1, MIR208B, RIPK4, SIDT1, RPRD1A, GCC1, SLC27A3, LIG3, PRR3, SNAP91, HID1, CCDC86, CEP295NL, EFR3A, TNFRSF12A, GLYR1, KLHL12, USP2, MYADM, ZFHX3, NFX1, CYRIB, PPP2R5B,
ADCY8, ANKRD13C, B4GALT3, TAPT1, PITPNA, MEF2C, IL13, PTPRU, SNORD77, LINC00671, OSM, FGF13, WDR81, DDX42, UNCX, EMC8, PLEKHH2, SAMD4B, XKR6, MIR3678, AKIRIN1, ATF2, ARRB1, RUVBL2, CDC5L,
TMEM147-AS1, WDR26, KCTD15, ITGA3, MGA, ZNF503, CCND1, CCDC85C, HIVEP1, SMARCA5, FN1, TRAIP, MIR124-2HG, SEC24A, RPLP0P2, TLE3, ZIC4, NOS3, SLC38A6, NDST3, RABL6, SNORD75, DIO2-AS1, CDS2, MARVELD2,
MIR933, PMEL, ADAMTS17, SYNGR1, TRMT2A, PCDH7, NBN, ZNF687, XK, ARL1, SLC44A4, ELL2, ATG16L2, DPH3, SLC16A2, RUSC1, NUP42, MRPL34, AHCYL2, ISL1, CRKL, CTBP2, CYP11B1, BCDIN3D-AS1, HIVEP2,
EIF3A, SNORD76, RBBP8, NDUFB2-AS1, GATA2, MIR132, CCDC28A, CLASP1, BARX1, MIR1197, ISCU, KAT7, CCDC47, SLC18A2, BABAM2, TEDC1, INO80, LOC100506472, HFE, SCAMP3, CABP7, UBA52, NEFH, MIR4757, CIDECP1,
OXSR1, PIP4K2B, FJX1, BTG2, CHSY1, ITM2C, ASTN2, MCAM, ANKRA2, ITGB8, PBX3, FGF9, FAM171A2, FAS, ITFG2, PAG1, CH25H, KAT14, ISL2, ZDHHC9, MAPKAPK5, PELI1, DNMBP, ZIM2, AMOTL2,
YME1L1, CSTF3, TMEM147, ANAPC2, SLITRK2, CD2AP, CGGBP1, BRD2, USF1, EBF1, ZZEF1, RETREG1, TRIM65, MIR758, ALKBH5, ASPSCR1, SPI1, LRRTM2, PLK3, SELENOO, SLC35G6, HDLBP, FOXD3, CYB5D2, RAP2A,
BARHL1, MACO1, MUCL3, TRIM17, MAP4K5, MAP2K3, MPZL3, INPP4A, DDX6, TMEM151A, TMED5, TCEAL9, ACD, UBN2, PAX6, YTHDC1, SEZ6L2, NPTX2, EIF3D, STIM1, ST3GAL5, DNAJC27-AS1, CDHR3, SSTR3, PPIG,
IDH3G, SNRNP40, DUSP10, MIR212, SH3PXD2A, MIR4513, ILRUN, WDR97, CBX4, TMTC4, HIPK3, ARNT, LIN54, ACE, RFT1, ITPRID2, OR6X1, SLC16A8, ERF, NCALD, ZBTB21, CLDN15, GPR20, PDE3B, EMC3,
VWA7, CREM, GPR108, TMEM87B, RNMT, NABP1, DCAF11, SGK1, C1orf74, DDX19B, H1-10-AS1, ERC1, KCTD8, SLC25A46, NPTX1, MIR4657, NSUN6, SPACA5, RALGAPA1, KMT2E-AS1, CDKL3, PINX1, PI4KAP2, AUP1, VGF,
ZNF473, SCO2, MAP7, CRTAC1, IGIP, TM9SF2, ADAMTS3, PER2, LINC00331, DLST, ZFP36L2, TENM3, LAMP5, STRBP, SMDT1, SNORD81, LINC00602, SLC7A3, SH2D2A, MRPL4, SLC48A1, RELB, TBX5, KLHL20, MBNL1,
SH3GL2, IRAK1, OPA3, KMT2E, SNORD84, SAV1, EIF5, CPNE1, RHBDL1, FILIP1L, RNF44, SMARCA2, INHBE, STAMBP, MRGPRF, DNAJC9, TOM1, H2BC26, FBXO4, IMPDH2, SNORD68, MAST1, GAS5, UBE2I, NIPBL-DT,
NACAD, CHURC1, PPP1R10, LMCD1-AS1, CHD7, ZDBF2, HR, MOXD1, HIC2, ING1, MIR124-2, ORMDL3, BCL2L13, RASAL1, EEF2, KCTD1, PREP, MIR3180-1, ZNF746, SRPRA, APOC3, VPS13A-AS1, MIR9-2HG, TBPL2, RIOK1,
RNF32, DENND4A, NOS1AP, MARK4, CNTROB, EFCAB14, NUP214, PPP4R2, MAGI3, ZFHX4-AS1, LOC100129617, LINC00593, IPO11, GOLPH3, LRAT, SPX, MARCHF3, H2BC21, CRNDE, LRP6, ALOX12-AS1, MPP2, FAM47E, METTL4, NAA60,
MID1IP1, ENTPD6, IKBKB, CDK2AP2, SPAG7, SNORD74, REEP4, C1orf21, MRPL54, SREBF2, GATA4, MIR4687, FAM217B, PTPRS, KCNE4, NFKBID, CENPE, EP300, RIC8B, CDK2, NR4A2, DEPDC4, TIAM1, LOX, LGALS3,
SENP8, USP44, SNORD79, CD40LG, RELT, MIR497HG, SMAD5-AS1, PABPC1L2B, FBXO42, SWI5, GFY, CDK5R2, RPS27, SH2B3, PAK1, MIR4297, MOG, FYB2, CRY1, ALKAL2, ZFY, DUSP1, CDKN1A, PAN2, MAPK11,
PENK, TMF1, SASH1, CHMP4B, ATP2B1-AS1, POLR2A, NKX2-2, CCND2, MYEF2, CSNK1G2-AS1, PDE4DIP, LARP7, DTL, VIP, DUSP3, LRP3, CDC42SE1, PURB, GARRE1, LTBP4, PTGS2, KIF18A, SCAMP5, AP2B1, RBM12,
TNF, UCHL5, FLNC, NCOA6, MIR380, UAP1, MAFF, KLF10, KRTAP5-AS1, NT5E, PABPC1L2A, LINC00938, PPP1R12C, MIR4738, WNT2, OTUB2, IL11, NOVA1, BACC1, MIR4797, CBARP, NAPA, ZBTB37, SEC61B, UBE2D3,
ARL5B, KCNK12, SSBP3, KLLN, PFKFB2, CMTR1, NFIA, LMO4, YY1, CCNYL1, PHACTR3, JOSD1, USE1, ZNF410, PEG3, MYRF, MIR9-3, TSPAN7, TXNDC5, CRH, DPM1, LOC283335, IL6ST, SLC25A3, SSTR2,
MUC1, C11orf87, ZNF367, INTS7, TRMT10A, POGK, MORF4L2, PLAT, CD14, SNX16, FAM167A, HMX2, ZFX, ARMCX6, RAD51C, HCFC1, MIR4444-1, CUL5, MAP3K13, CFAP97D1, NFIL3, LGALS4, NEUROD6, FAM91A1, TMEM223,
LBX1, PRCD, PFDN6, SPOCK3, CSNK2A1, ETNK1, SLAMF8, DQX1, SNORA62, MIR1204, PNKD, NDEL1, ZMIZ1-AS1, CSNK2A2, CLSTN3, NEDD1, SNAP25, CYLD, MIR670, HNRNPA2B1, MAOA, RUNDC3A, CPED1, RNF40, GNB5,
CCDC124, COL8A1, ZC3H10, SLC25A37, UBR5, BAMBI, ILF3-DT, RNF7, IRX6, MIR1281, KCNF1, RCCD1, SCG2, PJA1, ZNF503-AS2, UNK, CPSF7, TSHZ1, LOC642366, TBC1D32, TMEM200C, HMGN1, ANKS1A, ARHGAP30, LRRC40,
SIDT2, TCF4, MLF2, SEMA3E, HOXC4, SFMBT2, PSD3, RPS6KA6, TM9SF4, CCNA1, C1orf35, TSR1, WDR48, EPN1, HLA-E, VAMP3, HDAC4, ZWILCH, ZMYND15, TMEM256-PLSCR3, FOXL3-OT1, RAB5B, ZFHX4, PTPN2, MAPK13,
GPR33, IFNG, ELOVL5, SOAT1, FOSB, IL23A, CALHM1, PLEKHH3, PDE7A, CDHR2, HHEX, EGFL7, GPBP1, MCU, MIR3180-5, GMPPB, ATRX, SST, TRMT61A, KDM2A, RPS18, MEF2D, WNT11, ATP6V0C, CUL9,
SPTBN1, SND1, SPATA7, MIR202, AP4S1, ID4, HTRA2, NEK1, MIR323A, KLHL3, NEO1, RGS6, MYBL2, MBD6, ZNF711, UNC5C, NPM1, FOXC1, VPS37B, MTCL3, SMG6, ANO1, MIR3646, MINDY2, HLA-G,
UBQLN1, CHD1, CEBPG, FBXO3, MRRF, FBXW7, HOXA11-AS, OIT3, SNORA28, MAPK6, TSPYL4, TAF4B, PKP4, MIR4310, TMEM59L, SSTR5, SULT4A1, GUK1, DNAJB11, KIF1A, TCEAL7, ICA1, JAK1, MXI1, DDX17,
PRELID1, PLCD3, ERP29, HHIP-AS1, ELP1, RCE1, FKBP2, RINT1, CLTB, CDADC1, MNT, SYNGR3, KIAA0408, POLR1H, JDP2, WDR36, EXOC6B, CFL2, AHCTF1, EYA1, NBL1, WNT10A, DNAJC27, DHX36, MIR4686,
ATG5, AMER2, ZNF219, STX4, SNORD44, PKNOX2, PTRH1, MIR208A, ADGRG1, BCL6, NTRK3-AS1, RAB7A, POFUT4, NR3C1, MIR411, SMIM43, TOB1-AS1, LDAH, MXD1, SS18L1, LINC00887, NEBL-AS1, LRRC8C-DT, SELENOH, EDF1,
ZNF593, LOC100507564, C5orf15, MIR2682, PRPF40A, CMIP, FOS, RAB11FIP2, JUN, GTPBP10, SMARCD1, CMSS1, LPP, PEF1, STRIT1, RLIM, PWWP2B, LINC03040, LY6G6F, BCL2L11, ENTREP3, UBE2H, C6orf62, PPP2CA, HSPB8,
AANAT, CITED4, ANKRD40, DSE, TRAK1, CSDC2, LSM12, PPP1R15A, CYSRT1, SLC31A1, LNP1, USP25, LOC100506083, TMEM86A, PCDHAC2, ONECUT2, MTUS2, ZFTRAF1, YPEL2, ADAP1, DNAJB2, INSYN2A, PWP1, HIC1, RAB3GAP1,
SYT6, YWHAH-AS1, TZMP1, TSSK3, PNMA6A
